basic amino acid transport
Rattus norvegicus, Gene Ontology annotations

The directed movement of basic amino acids, amino acids with a pH above 7, into, out of or within a cell, or between cells, by means of some agent such as a transporter or pore.

Identifier: GO:0015802
Parent terms: is a amino acid transport
Child terms with annotated genes: histidine transport (2); lysine transport (3); L-histidine transport (4); basic amino acid transmembrane transport (19)
Aspect: biological process
Evidence codes: TAS traceable author statement

Genes annotated directly (1):
- Slc7a1 (solute carrier family 7 member 1): involved in, TAS PMID:8939918

Further genes annotated to more specific terms (21):
Slc66a1 Slc38a3 Slc7a2 Slc7a3l1 Tmem44 Slc25a2 Slc25a15 Slc7a3 Slc47a1 Slc25a29 Slc15a4 Slc7a7 Slc38a4 Cln3 Slc3a2 Slc11a1 Slc7a6 Slc7a5 Slc22a2 Slc38a9 Slc7a9
